Set: SASS6
Species: Homo sapiens
Database: Harmonizome dataset Pathway Commons Protein-Protein Interactions
Description: spindle assembly 6 homolog (C. elegans). SAS6 is necessary for centrosome duplication and functions during procentriole formation; SAS6 functions to ensure that each centriole seeds the formation of a single procentriole per cell cycle Strnad et al., (2007) [PubMed 17681132].[supplied by OMIM, Mar 2008] (NCBI Entrez Gene Database, 163786)
Link: http://www.ncbi.nlm.nih.gov/gene/163786
Set type: interacting protein
Association: protein-protein associations from low-throughput or high-throughput protein-protein interaction data
Measurement: association by data aggregation

Genes (37):
ARCN1, CEP135, CEP250, CETN3, COPG1, CORO1C, CPAP, DPP3, ETF1, FBXW5, FSCN1, GET4, KEAP1, MAD2L1, MAZ, MCMBP, MISP, NEURL4, NIBAN2, NIPSNAP2, PFAS, PGAM5, PLS3, PPP1CA, PPP1CB,
PPP1R12A, RBM45, SLK, SQSTM1, STIL, TMEM160, TMOD3, TP73, TPM1, TSC22D4, UBC, VWA8
